Organism: Homo sapiens
Source: Harmonizome dataset DisGeNET Gene-Disease Associations
Set type: disease
Association: gene-disease associations curated from genetic association studies
Measurement: genetic association by data aggregation from genome-wide association and other genetic association studies

Genes (157):
CAT, MBD2, GP1BB, COMMD3-BMI1, IL23R, CXCL10, HIF1A, IL27, SOD1, ASGR1, TNFRSF13B, ERBB2, PTEN, NCAM1, CD19, PAEP, AQP4, IL37, PF4, CCR6, ZFPM1, KIR3DL1, PDCD1, FCER1G, IL4R,
IL17A, IL1RN, CD86, APOH, RBM8A, SON, FCGR2B, ADAM10, IRAK1, GATA1, SMOC1, STAT1, WIPF1, IL23A, MASTL, HAVCR2, GRN, CD47, MYH9, TGFB1, CNR1, GATA3, BFSP2, HMOX1, SRC,
HOXD11, FCGR2A, ETV6, CD40LG, GEM, THPO, HLA-DOA, IL16, INTS8, FOXP3, VWF, IL17F, IL2, TCIRG1, JAK2, HOXA11, TIMP1, TGFB3, ANKRD26, IL6, KRT20, NLRP3, FLNA, IL11, FCGR1A,
HPSE, FYB1, RUNX3, IL1B, IFNG, CRP, SYK, IL4, STAT5B, IL18, CCL2, ITGB3, GP6, GP9, LTA, ABCB1, IL33, PTPN22, CXCL12, NELFCD, BMI1, IL21, TNFSF4, FCGR3A, CYCS,
IL17D, IDO1, CIB1, TNFAIP3, F2RL3, MYDGF, TNF, KIF15, IL9, GP1BA, CD44, CLEC1B, MBD4, TLR4, KIR2DS1, MS4A1, IL10, VDR, KIR3DL2, BDNF, FCGRT, MPIG6B, GFI1B, ITGA2B, ACTB,
PTPA, CARD9, CD72, TG, TNFSF13, GP5, ADAMTS13, HOXA10, PTGS1, TPO, KIR2DS5, CD34, CTLA4, ENG, TBX21, SELP, RUNX1, CNR2, IRF4, TNFRSF4, FCGR3B, HOXD13, PPARA, TRAF6, WAS,
NFE2L2, FLI1, ANP32B, TNFSF13B, NR3C1, MPL, RHD

Gene set: Thrombocytopenia
A blood platelet disease characterized by low a platelet count in the blood. (Human Disease Ontology, DOID_1588)
Link: https://www.disgenet.org/browser/0/1/0/C0857305
